Organism: Canis lupus familiaris
Source: Gene Ontology annotations
Aspect: cellular component
Evidence codes: IEA electronic annotation

Genes annotated directly (1):
- CALCR: part of, IEA

GO term: amylin receptor complex 3
A G protein-coupled receptor complex that serves as a receptor for amylin polypeptide (AMY) and consists of a calcitonin receptor (CTR/CALCR) and a receptor activity-modifying protein (RAMP) 3. Amylin receptor complex 3 (AMY3) also serves as a receptor for the amyloid-beta complex. Ligand binding to AMY3 results in increased cytosolic calcium ion levels and in activation on multiple intracellular signaling pathways.
Identifier: GO:0150058
Synonyms: AMY3 complex
Parent terms: is a amylin receptor complex
